Structure: organism (part 15 of 16)
Species: Drosophila melanogaster
Database: Alliance of Genome Resources curated wild-type expression
Description: An individual member of the species Drosophila melanogaster.
Identifier: FBbt:00000001
Parent terms: is a multicellular structure
Child terms with annotated genes: tagma (6524); embryo (4362); larva (4989); prepupa (2); pupa (51); adult (6896); organ system (7126); male organism (1748); female organism (1141); midline (4)
Further genes annotated only to more specific terms: 4496

Genes expressed here, continued:
- CG9451: (embryonic stage 1, RNA in situ); (embryonic cycle 4, RNA in situ); 7 more
- CG32533: (embryonic stage 15, RNA in situ); (embryonic stage 10, RNA in situ); 20 more
- Nrg: (embryonic stage 12, RNA in situ); (late extended germ band stage, RNA in situ) PMID:21896737; 11 more
- CG7326: (embryonic cycle 7, RNA in situ); (embryonic cycle 4, RNA in situ); 7 more
- Mesh1: (larval stage, northern) PMID:20818390; (adult stage, northern) PMID:20818390
- dpr6: (embryonic cycle 6, RNA in situ); (embryonic stage 1, RNA in situ); 10 more
- kcc: (embryonic cycle 6, RNA in situ); (embryonic stage 5, RNA in situ) PMID:19828839; 25 more
- Mal-A2: (early third instar larval stage, northern) PMID:6854639
- APC10 (Anaphase Promoting Complex subunit 10): (embryonic cycle 4, RNA in situ); (embryonic stage 4, RNA in situ); 16 more
- CG31643: (embryonic cycle 6, RNA in situ); (embryonic stage 1, RNA in situ); 12 more
- Nnf1a: (embryonic stage 11, RNA in situ); (embryonic stage 15, RNA in situ); 6 more
- Prosalpha7: (embryonic stage 5, RNA in situ); (embryonic cycle 7, RNA in situ); 10 more
- mRpS14: (embryonic stage 6, RNA in situ); (embryonic stage 16, RNA in situ); 20 more
- lok: (embryonic stage 4, RNA in situ); (embryonic cycle 3, RNA in situ); 35 more
- Agpat2: (embryonic stage 3, RNA in situ); (embryonic cycle 3, RNA in situ); 7 more
- Sf3b6: (embryonic stage 5, RNA in situ); (embryonic stage 6, RNA in situ); 14 more
- CG17195: (adult stage, RT-PCR) PMID:18719403
- pins: (embryonic stage 5, RNA in situ); (embryonic cycle 8, RNA in situ); 20 more
- GstS1: (embryonic stage 2, RNA in situ); (embryonic cycle 8, RNA in situ); 14 more
- CG3679: (embryonic cycle 7, RNA in situ); (embryonic stage 4, RNA in situ); 10 more
- PTPMT1: (embryonic stage 2, RNA in situ); (embryonic stage 1, RNA in situ); 7 more
- ash2: (embryonic stage 6, RNA in situ); (embryonic stage 7, RNA in situ); 16 more
- Vap33: (embryonic stage 15, RNA in situ); (embryonic stage 6, RNA in situ); 20 more
- Cdk9: (embryonic stage 3, RNA in situ); (embryonic stage 10, RNA in situ); 20 more
- Nop60B: (embryonic stage 8, transcript expression) PMID:9829824; (gastrula stage, transcript expression) PMID:9829824; 17 more
- Sce: (embryonic cycle 6, RNA in situ) PMID:15147763; (embryonic stage 9, RNA in situ) PMID:15147763; 54 more
- CG34179: (embryonic stage 2, RNA in situ); (embryonic stage 7, RNA in situ); 12 more
- CG17612: (embryonic stage 12, RNA in situ); (embryonic cycle 3, RNA in situ); 16 more
- CG2147: (embryonic cycle 4, RNA in situ); (embryonic cycle 6, RNA in situ); 10 more
- CG17108: (embryonic stage 2, RNA in situ); (embryonic cycle 8, RNA in situ); 7 more
- CG30467: (embryonic cycle 6, RNA in situ); (embryonic stage 11, RNA in situ); 9 more
- dbo: (embryonic stage 2, RNA in situ); (embryonic cycle 3, RNA in situ); 7 more
- mav: (embryonic cycle 7, RNA in situ) PMID:10906462; (embryonic stage 8, RT-PCR) PMID:10906462; 57 more
- msi: (embryonic stage 11, RNA in situ) PMID:21896737; (embryonic stage 16, RNA in situ) PMID:21896737; 9 more
- CG13933: (embryonic stage 14, RNA in situ); (embryonic stage 10, RNA in situ); 20 more
- CG9171: (embryonic stage 3, RNA in situ); (embryonic cycle 8, RNA in situ); 7 more
- CG8132: (embryonic cycle 6, RNA in situ); (embryonic cycle 5, RNA in situ); 7 more
- CG6726: (embryonic stage 1, RNA in situ); (embryonic cycle 3, RNA in situ); 7 more
- Past1: (embryonic stage 3, RNA in situ); (embryonic cycle 7, RNA in situ); 7 more
- CG15731: (embryonic stage 11, RNA in situ); (embryonic stage 12, RNA in situ); 20 more
- Rpt2: (embryonic stage 4, RNA in situ); (embryonic stage 5, immunohistochemistry) PMID:16410550; 22 more
- CG15336: (embryonic cycle 7, RNA in situ); (embryonic cycle 6, RNA in situ); 10 more
- CG8993: (embryonic stage 1, RNA in situ); (embryonic stage 16, RNA in situ); 20 more
- CG5334: (pupal stage, RT-PCR) PMID:31978041; (adult stage, RT-PCR) PMID:31978041
- zen (zerknullt): (embryonic cycle 12, RNA in situ) PMID:2612903; (embryonic cycle 12, in situ reporter) PMID:2612903; 15 more
- Cdc27: (embryonic stage 14, RNA in situ); (embryonic stage 3, RNA in situ); 17 more
- Ulp1: (embryonic stage 6, RNA in situ) PMID:18755298; (embryonic stage 7, RNA in situ) PMID:18755298; 5 more
- tll: (embryonic stage 5, immunohistochemistry) PMID:1638983; (embryonic stage 5, RNA in situ) PMID:10075855; 15 more
- SLIRP1 (SRA stem-loop interacting RNA binding protein 1): (embryonic stage 1, RNA in situ); (embryonic cycle 6, RNA in situ); 7 more
- Rh3: (pharate adult stage P9, northern) PMID:2437266
- arg: (prepupal stage P1, northern) PMID:10878001; (second instar larval stage, northern) PMID:10878001; 41 more
- Sps1: (embryonic stage 5, RNA in situ); (embryonic cycle 5, RNA in situ); 21 more
- CG1275: (embryonic stage 3, RNA in situ); (embryonic stage 6, RNA in situ); 10 more
- CenG1A: (embryonic cycle 6, RNA in situ); (embryonic cycle 8, RNA in situ); 7 more
- Gar1: (embryonic stage 10, RNA in situ); (embryonic cycle 7, RNA in situ); 16 more
- Slh: (embryonic stage 4, RNA in situ); (embryonic stage 1, RNA in situ); 20 more
- HSPC300: (wandering third instar larval stage, RT-PCR) PMID:17894861; (third instar - partially cleared gut stage, RT-PCR) PMID:17894861; 14 more
- lic: (embryonic cycle 3, RNA in situ); (embryonic stage 3, northern) PMID:10364162; 55 more
- e(r): (embryonic cycle 6, RNA in situ) PMID:18820471; (embryonic stage 4, RNA in situ) PMID:18820471; 10 more
- CG14341: (embryonic stage 12, RNA in situ); (embryonic cycle 6, RNA in situ); 20 more
- Hou: (embryonic stage 10, RNA in situ); (embryonic cycle 8, RNA in situ); 20 more
- m-cup: (embryonic stage 10, RNA in situ); (embryonic stage 11, RNA in situ); 20 more
- Lapsyn: (embryonic stage 5, RNA in situ) PMID:21422168
- nxf2: (embryonic cycle 7, RNA in situ); (embryonic stage 4, RNA in situ); 10 more
- RIOK1: (embryonic cycle 3, RNA in situ); (embryonic cycle 8, RNA in situ); 12 more
- bmm: (prepupal stage P1, northern) PMID:16054079; (early third instar larval stage, northern) PMID:16054079; 50 more
- sturkopf: (embryonic cycle 5, RNA in situ); (embryonic cycle 8, RNA in situ); 7 more
- CG10324: (embryonic stage 7, RNA in situ); (embryonic cycle 4, RNA in situ); 16 more
- Dip-C: (embryonic cycle 3, RNA in situ); (embryonic stage 12, RNA in situ); 20 more
- SREBP: (embryonic cycle 8, RNA in situ); (pharate adult stage P14, in situ reporter) PMID:16753579; 20 more
- DCP2: (embryonic stage 4, RNA in situ); (adult stage, in situ reporter) PMID:23300696; 23 more
- ProRS-m: (embryonic stage, RNA in situ) PMID:10233165
- SMC2: (embryonic stage 3, RNA in situ); (embryonic stage 1, RNA in situ); 10 more
- CG8289: (embryonic cycle 5, RNA in situ); (embryonic cycle 8, RNA in situ); 7 more
- Lamtor4: (embryonic cycle 6, RNA in situ); (embryonic stage 1, RNA in situ); 10 more
- sip3: (embryonic cycle 7, RNA in situ); (embryonic stage 5, RNA in situ); 14 more
- Psf2: (embryonic cycle 6, RNA in situ); (embryonic cycle 5, RNA in situ); 11 more
- CG4849: (embryonic stage 2, RNA in situ); (embryonic stage 7, RNA in situ); 20 more
- Vhl: (embryonic cycle 5, RT-PCR) PMID:19285057; (embryonic cycle 9, RT-PCR) PMID:19285057; 37 more
- ATPsynbetaL: (embryonic cycle 3, RNA in situ); (embryonic stage 5, RNA in situ); 10 more
- Hen1: (embryonic cycle 6, RNA in situ); (embryonic cycle 3, RNA in situ); 10 more
- Usp16-45: (embryonic stage 3, RNA in situ); (embryonic cycle 8, RNA in situ); 20 more
- GC2 (Glutamate Carrier 2): (third instar larval stage, RT-PCR) PMID:23850633; (pupal stage, RT-PCR) PMID:23850633
- Mocs2B: (embryonic cycle 4, RNA in situ); (embryonic stage 15, RNA in situ); 20 more
- CG9933: (embryonic stage 15, RNA in situ); (embryonic stage 13, RNA in situ); 20 more
- Muc4B: (adult stage, RT-PCR) PMID:18725942; (embryonic stage, RT-PCR) PMID:18725942; 2 more
- Sodh2: (embryonic cycle 8, RNA in situ); (embryonic stage 3, RNA in situ); 7 more
- Pglym78: (embryonic stage 3, RNA in situ); (embryonic stage 1, RNA in situ); 10 more
- CG17486: (embryonic stage 6, RNA in situ); (embryonic stage 8, RNA in situ); 16 more
- CG5435 (uncharacterized protein): (embryonic cycle 8, RNA in situ); (embryonic stage 1, RNA in situ); 7 more
- Rbp1: (embryonic stage 13, RNA in situ); (embryonic stage 1, RNA in situ); 21 more
- U2af50: (embryonic cycle 6, RNA in situ); (embryonic stage 3, RNA in situ); 20 more
- CG17129: (embryonic stage 3, RNA in situ); (embryonic cycle 6, RNA in situ); 7 more
- Boot: (embryonic stage 2, RNA in situ); (embryonic stage 3, RNA in situ); 10 more
- Pburs (Partner of Bursicon): (pharate adult stage P12(ii), RT-PCR) PMID:15703293; (pharate adult stage P12, RT-PCR) PMID:15703293; 36 more
- Cyp6a19: (embryonic stage 1, RNA in situ) PMID:19289821; (embryonic stage 2, RNA in situ) PMID:19289821; 9 more
- sigmar: (embryonic stage 2, RNA in situ); (embryonic cycle 7, RNA in situ); 7 more
- CG11200: (embryonic cycle 4, RNA in situ); (embryonic stage 3, RNA in situ); 7 more
- CG9953: (embryonic cycle 8, RNA in situ); (embryonic cycle 4, RNA in situ); 16 more
- mld: (embryonic cycle 4, RNA in situ); (embryonic stage 1, RNA in situ); 10 more
- CG14321: (embryonic stage 9, RNA in situ); (embryonic stage 8, RNA in situ); 2 more
- Ptpa (Phosphotyrosyl phosphatase activator): (embryonic cycle 3, RNA in situ); (embryonic cycle 7, RNA in situ); 7 more
- CG11771: (embryonic cycle 3, RNA in situ); (embryonic cycle 6, RNA in situ); 10 more
- eIF3c: (embryonic cycle 6, RNA in situ); (embryonic stage 7, RNA in situ); 20 more
- Tim17b2: (adult stage, RT-PCR) PMID:21998726
- acj6: (embryonic stage 1, RNA in situ); (embryonic stage 7, RNA in situ); 14 more
- ranshi: (embryonic stage 2, RNA in situ); (embryonic cycle 7, RNA in situ); 7 more
- Lipt1: (embryonic cycle 6, RNA in situ); (embryonic stage 6, RNA in situ); 10 more
- Qsox1: (embryonic stage 7, RNA in situ); (embryonic cycle 7, RNA in situ); 20 more
- CG8520: (embryonic stage 16, RNA in situ); (embryonic stage 8, RNA in situ); 20 more
- pyr: (embryonic stage, northern) PMID:15084280
- mRpL32: (embryonic stage 6, RNA in situ); (embryonic stage 1, RNA in situ); 10 more
- Arp2 (Actin-related protein 2): (embryonic stage 1, RNA in situ); (embryonic cycle 7, RNA in situ); 12 more
- Muc26B: (embryonic stage, RT-PCR) PMID:18725942; (first instar larval stage, RT-PCR) PMID:18725942; 1 more
- CG7556: (embryonic stage 2, RNA in situ); (embryonic cycle 4, RNA in situ); 9 more
- CG14615: (embryonic cycle 3, RNA in situ); (embryonic cycle 6, RNA in situ); 7 more
- CG2712: (embryonic stage 10, RNA in situ); (embryonic cycle 4, RNA in situ); 20 more
- CG13185 (uncharacterized protein): (embryonic stage 3, RNA in situ); (embryonic stage 2, RNA in situ); 7 more
- sisA: (embryonic cycle 4, RNA in situ); (embryonic stage 2, RNA in situ); 7 more
- SMC5 (Structural maintenance of chromosomes 5): (embryonic stage 11, RNA in situ); (embryonic cycle 3, RNA in situ); 16 more
- PpD3: (embryonic stage 3, RNA in situ); (embryonic cycle 8, RNA in situ); 16 more
- ftz-f1: (embryonic cycle 3, RNA in situ); (embryonic cycle 4, northern) PMID:1709303; 41 more
- CG11858: (embryonic cycle 3, RNA in situ); (embryonic stage 6, RNA in situ); 16 more
- CG7655: (embryonic stage 7, RNA in situ); (embryonic stage 4, RNA in situ); 16 more
- Cbp20: (embryonic cycle 5, RNA in situ); (embryonic stage 8, RNA in situ); 20 more
- CG2818: (embryonic stage 1, RNA in situ); (embryonic stage 9, RNA in situ); 20 more
- coro (Coronin): (embryonic stage 7, RNA in situ); (embryonic stage 2, RNA in situ); 14 more
- sPLA2: (pupal stage P6, northern) PMID:12932833; (pharate adult stage P12(ii), northern) PMID:12932833; 41 more
- CG8677: (embryonic stage 15, RNA in situ); (embryonic cycle 3, RNA in situ); 20 more
- Dus1: (embryonic cycle 3, RNA in situ); (embryonic cycle 6, RNA in situ); 12 more
- l(2)07129: (embryonic stage, in situ reporter)
- MED14 (Mediator complex subunit 14): (embryonic stage 3, RNA in situ); (embryonic cycle 4, RNA in situ); 20 more
- Nup35: (embryonic cycle 3, RNA in situ); (embryonic stage 4, RNA in situ); 20 more
- Trf4-2 (Topoisomerase related function 4-2): (embryonic stage 3, RNA in situ); (embryonic cycle 4, RNA in situ); 10 more
- emei: (embryonic stage 6, RNA in situ); (embryonic stage 9, RNA in situ); 14 more
- CG8003: (embryonic stage 6, RNA in situ); (embryonic stage 10, RNA in situ); 16 more
- sima: (embryonic stage 2, RNA in situ); (embryonic stage 15, RNA in situ); 21 more
- Cbl: (embryonic cycle 4, northern) PMID:9178769; (gastrula stage, northern) PMID:10918586; 94 more
- sloth1: (embryonic cycle 3, RNA in situ); (embryonic cycle 7, RNA in situ); 20 more
- Hinfp: (embryonic stage 13, RNA in situ); (embryonic stage 5, RNA in situ); 20 more
- Rtnl1: (embryonic cycle 7, RNA in situ); (embryonic stage 3, RNA in situ); 17 more
- CG45049 (uncharacterized protein): (embryonic stage 8, RNA in situ); (embryonic stage 1, RNA in situ); 20 more
- Mvl: (embryonic stage 1, RNA in situ); (embryonic stage 4, RNA in situ); 19 more
- dare: (embryonic cycle 5, RNA in situ); (embryonic cycle 4, RNA in situ); 10 more
- Hsp60A: (embryonic stage 2, RNA in situ); (embryonic cycle 6, RNA in situ); 10 more
- piwi: (embryonic cycle 5, RNA in situ); (embryonic cycle 6, RNA in situ); 11 more
- clt: (embryonic cycle 5, RNA in situ); (embryonic cycle 3, RNA in situ); 7 more
- E(spl)m5-HLH: (prepupal stage, RT-PCR) PMID:19348652; (wandering third instar larval stage, RT-PCR) PMID:19348652; 1 more
- Msr-110: (embryonic stage 1, RNA in situ); (embryonic stage 3, RNA in situ); 7 more
- CG8314: (embryonic cycle 6, RNA in situ); (embryonic stage 6, RNA in situ); 10 more
- CSN6: (embryonic stage 16, RNA in situ); (embryonic stage 5, RNA in situ); 20 more
- spn-A: (embryonic stage 6, RNA in situ); (embryonic stage 16, RNA in situ); 20 more
- Mtpbeta: (embryonic cycle 7, RNA in situ); (embryonic stage 3, RNA in situ); 7 more
- bru1: (embryonic cycle 3, RNA in situ); (embryonic cycle 5, RNA in situ); 10 more
- Arc42: (embryonic cycle 6, RNA in situ); (embryonic stage 5, RNA in situ); 14 more
- Idgf2: (embryonic stage 2, RNA in situ); (embryonic stage 3, RNA in situ); 14 more
- Dus2 (Dihydrouridine synthase 2): (embryonic cycle 5, RNA in situ); (embryonic stage 8, RNA in situ); 12 more
- 18w: (embryonic stage 7, northern) PMID:7848870; (early extended germ band stage, in situ reporter) PMID:7848870; 23 more
- Rrp1 (Recombination repair protein 1): (embryonic cycle 4, RNA in situ); (embryonic stage 5, northern) PMID:1653418; 30 more
- moon (moonshiner): (embryonic stage 4, RNA in situ); (embryonic cycle 4, RNA in situ); 14 more
- pn: (embryonic stage 3, RNA in situ); (embryonic stage 6, RNA in situ); 10 more
- fzo: (adult stage, northern) PMID:12128227
- Sec5: (embryonic stage 12, RNA in situ); (embryonic stage 3, RNA in situ); 20 more
- Spt6: (embryonic stage 10, RNA in situ); (embryonic stage 3, RNA in situ); 16 more
- Mgstl: (prepupal stage P2, RT-PCR) PMID:10940555; (pharate adult stage P12(ii), RT-PCR) PMID:10940555; 65 more
- ATPsynC: (embryonic stage 6, RNA in situ); (embryonic cycle 5, RNA in situ); 10 more
- RpS5b: (embryonic stage 13, RNA in situ); (embryonic stage 6, RNA in situ); 20 more
- tacc: (embryonic stage, immunohistochemistry) PMID:10637228
- CG13679: (embryonic cycle 4, RNA in situ); (embryonic stage 15, RNA in situ); 20 more
- CG14452: (embryonic cycle 8, RNA in situ); (embryonic stage 2, RNA in situ); 7 more
- mlt: (embryonic cycle 8, RNA in situ); (embryonic stage 2, RNA in situ); 7 more
- chas: (embryonic stage 1, RNA in situ); (embryonic stage 3, RNA in situ); 7 more
- boca: (embryonic cycle 7, RNA in situ); (embryonic stage 10, RNA in situ); 20 more
- CG12177: (embryonic cycle 7, RNA in situ); (embryonic cycle 3, RNA in situ); 7 more
- Zpr1: (embryonic cycle 3, RNA in situ); (embryonic stage 11, RNA in situ); 16 more
- yin (yin): (embryonic stage 2, RNA in situ); (embryonic stage 6, RNA in situ); 10 more
- Ilp6: (pupal stage P5(i), RT-PCR) PMID:20059956; (prepupal stage P1, RT-PCR) PMID:20059956; 22 more
- Dtwd2: (embryonic stage 3, RNA in situ); (embryonic cycle 5, RNA in situ); 7 more
- spict: (embryonic cycle 3, RNA in situ); (embryonic stage 6, RNA in situ); 11 more
- Glyp: (embryonic stage 6, RNA in situ); (embryonic cycle 8, RNA in situ); 10 more
- mei-S332: (embryonic stage 5, RNA in situ); (embryonic cycle 3, RNA in situ); 10 more
- CG12547: (embryonic cycle 7, RNA in situ); (embryonic stage 13, RNA in situ); 20 more
- Pdcd4: (embryonic stage 2, RNA in situ); (embryonic stage 12, RNA in situ); 16 more
- anox: (embryonic cycle 6, RNA in situ); (embryonic stage 1, RNA in situ); 7 more
- CG9467: (embryonic stage 2, RNA in situ); (embryonic stage 5, RNA in situ); 10 more
- ND-B14: (embryonic stage 14, RNA in situ); (embryonic cycle 8, RNA in situ); 20 more
- CG31142: (embryonic cycle 5, RNA in situ); (embryonic stage 2, RNA in situ); 7 more
- Prx4 (Peroxiredoxin 4): (embryonic cycle 8, RNA in situ); (embryonic cycle 3, RNA in situ); 12 more
- Sin1: (embryonic cycle 3, RNA in situ); (embryonic stage 2, RNA in situ); 7 more
- Hsc70-4: (embryonic cycle 4, RNA in situ); (embryonic stage 4, RNA in situ); 21 more
- Hsp67Bc: (embryonic stage 6, RNA in situ); (embryonic stage 4, RNA in situ); 10 more
- Pfdn1: (embryonic cycle 7, RNA in situ); (embryonic cycle 8, RNA in situ); 14 more
- sro: (embryonic stage 4, RNA in situ) PMID:20501590; (embryonic stage 8, RNA in situ) PMID:20501590; 7 more
- prtp: (embryonic stage 1, RNA in situ); (embryonic stage 12, RNA in situ); 21 more
- E(spl)malpha-BFM: (prepupal stage, RT-PCR) PMID:19348652; (wandering third instar larval stage, RT-PCR) PMID:19348652
- Fas1: (embryonic stage 12, RNA in situ) PMID:21896737; (embryonic stage 13, RNA in situ) PMID:21896737; 31 more
- Ppox: (embryonic cycle 3, RNA in situ); (embryonic cycle 5, RNA in situ); 10 more
- Dus4: (embryonic stage 3, RNA in situ); (embryonic cycle 6, RNA in situ); 7 more
- wbl: (embryonic stage 2, northern) PMID:9420336; (embryonic cycle 4, northern) PMID:9420336; 16 more
- Rpe: (embryonic stage 16, RNA in situ); (embryonic cycle 7, RNA in situ); 18 more
- Mpcp1: (embryonic cycle 8, RNA in situ); (embryonic stage 1, RNA in situ); 14 more
- Treh: (embryonic cycle 3, RNA in situ); (embryonic stage 3, RNA in situ); 10 more
- atl: (embryonic stage 5, RNA in situ); (embryonic stage 9, RNA in situ); 12 more
- cv: (embryonic stage 6, RNA in situ); (embryonic cycle 8, RNA in situ); 10 more
- Egfrap: (embryonic stage 5, RNA in situ); (embryonic stage 6, RNA in situ); 1 more
- CG3021: (embryonic stage 3, RNA in situ); (embryonic cycle 8, RNA in situ); 7 more
- Snp: (embryonic cycle 3, RNA in situ); (embryonic stage 7, RNA in situ); 14 more
- Arr1: (pharate adult stage P9, northern) PMID:1689056
- how: (embryonic stage 6, RNA in situ); (embryonic cycle 7, RNA in situ); 33 more
- esc: (embryonic stage 4, RNA in situ) PMID:8562422; (embryonic cycle 4, immunohistochemistry) PMID:7556071; 22 more
- gem: (embryonic cycle 5, RNA in situ); (embryonic stage 1, RNA in situ); 12 more
- CG6659: (embryonic cycle 8, RNA in situ); (embryonic cycle 5, RNA in situ); 10 more
- CG17068 (uncharacterized protein): (embryonic stage 1, RNA in situ); (embryonic stage 2, RNA in situ); 20 more
- Ubc2: (embryonic stage 15, RNA in situ); (embryonic cycle 3, RNA in situ); 20 more
- Usp1: (embryonic stage 2, RNA in situ); (embryonic cycle 6, RNA in situ); 10 more
- CG2694: (embryonic cycle 8, RNA in situ); (embryonic cycle 3, RNA in situ); 7 more
- EndoGI: (pharate adult stage P14, western) PMID:19129189; (embryonic stage 4, immunohistochemistry) PMID:19129189; 43 more
- CG9135: (embryonic stage 8, RNA in situ); (embryonic stage 5, RNA in situ); 14 more
- GABPI: (embryonic stage 5, RNA in situ) PMID:18719403; (embryonic stage 4, RNA in situ) PMID:18719403; 10 more
- CG9641: (embryonic cycle 5, RNA in situ); (embryonic cycle 6, RNA in situ); 7 more
- CG34133 (uncharacterized protein): (embryonic stage 12, RNA in situ); (embryonic stage 13, RNA in situ); 20 more
- Chi: (embryonic stage 5, RNA in situ); (embryonic stage 9, RNA in situ); 20 more
- Mnt: (embryonic cycle 8, RNA in situ) PMID:11404084; (embryonic stage 11, RNA in situ); 24 more
- CG5194: (embryonic cycle 3, RNA in situ); (embryonic cycle 7, RNA in situ); 10 more
- pzg: (embryonic stage 16, RNA in situ); (embryonic cycle 4, RNA in situ); 20 more
- Septin4: (embryonic cycle 5, RNA in situ); (embryonic stage 2, RNA in situ); 7 more
- H: (embryonic cycle 9, RNA in situ) PMID:1419850; (embryonic stage 6, RNA in situ) PMID:1419850; 51 more
- Roc1a: (third instar larval stage, RT-PCR) PMID:12062088; (third instar larval stage L1, RT-PCR) PMID:12062088; 63 more
- UGP: (embryonic cycle 4, RNA in situ); (embryonic cycle 7, RNA in situ); 10 more
- Gcna: (embryonic cycle 5, RNA in situ); (embryonic cycle 3, RNA in situ); 10 more
- Arf6: (embryonic cycle 5, RNA in situ); (embryonic cycle 7, RNA in situ); 16 more
- blanks: (first instar larval stage, RT-PCR) PMID:21300896; (third instar - cleared gut stage, RT-PCR) PMID:21300896; 15 more
- fl(2)d: (embryonic cycle 7, RNA in situ); (embryonic stage 13, RNA in situ); 21 more
- ND-PDSW: (embryonic cycle 8, RNA in situ); (embryonic cycle 7, RNA in situ); 7 more
- Stoml2: (embryonic cycle 7, RNA in situ); (embryonic stage 8, RNA in situ); 14 more
- Taf9: (embryonic cycle 5, RNA in situ); (embryonic stage 6, RNA in situ); 20 more
- CG10638 (uncharacterized protein): (embryonic cycle 8, RNA in situ); (embryonic stage 10, RNA in situ); 11 more
- Pdk1: (embryonic stage 10, RNA in situ); (embryonic cycle 4, RNA in situ); 20 more
- Ance: (embryonic stage 5, RNA in situ) PMID:26896327
- mRpS6: (embryonic cycle 4, RNA in situ); (embryonic stage 2, RNA in situ); 10 more
- CG8960: (embryonic stage 10, RNA in situ); (embryonic stage 7, RNA in situ); 5 more
- sn: (embryonic stage 5, RNA in situ); (embryonic stage 14, RNA in situ); 21 more
- CG9213: (embryonic cycle 7, RNA in situ); (embryonic cycle 3, RNA in situ); 10 more
- SIDL: (embryonic stage 8, RNA in situ); (embryonic stage 16, RNA in situ); 31 more
- Pask: (embryonic stage 3, RNA in situ); (embryonic stage 11, RNA in situ); 16 more
- beat-Ic: (embryonic cycle 5, RNA in situ); (embryonic cycle 7, RNA in situ); 7 more
- nclb (no child left behind): (embryonic cycle 5, RNA in situ); (embryonic stage 15, RNA in situ); 20 more
- Tlk: (embryonic stage 3, RNA in situ) PMID:14561777; (gastrula stage, RNA in situ) PMID:14561777; 8 more
- msk (moleskin): (embryonic cycle 4, RNA in situ); (embryonic stage 1, RNA in situ); 12 more
- Orct: (embryonic stage, in situ reporter)
- Sym (Symplekin): (embryonic cycle 3, RNA in situ); (embryonic stage 15, RNA in situ); 20 more
- CG10038: (embryonic stage 6, RNA in situ); (embryonic cycle 3, RNA in situ); 14 more
- eIF3j: (embryonic stage 15, RNA in situ); (embryonic stage 8, RNA in situ); 20 more
- Idh3b (Isocitrate dehydrogenase 3b): (embryonic cycle 4, RNA in situ); (embryonic cycle 7, RNA in situ); 20 more
- CG1537: (embryonic stage 9, RNA in situ); (embryonic cycle 7, RNA in situ); 20 more
- Pof: (embryonic stage 1, RNA in situ); (embryonic stage 4, RNA in situ); 10 more
- eIF2γ: (embryonic cycle 3, RNA in situ); (embryonic stage 10, RNA in situ); 70 more
- CG7458: (embryonic cycle 7, RNA in situ); (embryonic cycle 5, RNA in situ); 7 more
- Btk: (embryonic cycle 6, RNA in situ); (embryonic stage 5, RNA in situ); 39 more
- yemG3.4: (embryonic cycle 6, dot blot) PMID:1699639; (embryonic cycle 4, dot blot) PMID:1699639; 11 more
- CG10214 (uncharacterized protein): (embryonic stage 3, RNA in situ); (embryonic stage 1, RNA in situ); 7 more
- Ttd14: (embryonic cycle 5, RNA in situ); (embryonic stage 1, RNA in situ); 7 more
- l(3)05822: (embryonic stage 11, RNA in situ); (embryonic cycle 5, RNA in situ); 14 more
- CG17597: (embryonic stage 1, RNA in situ); (embryonic stage 6, RNA in situ); 10 more
- Nmnat: (embryonic stage 3, RNA in situ); (embryonic cycle 5, RNA in situ); 7 more
- CG17770 (uncharacterized protein): (embryonic stage 5, RNA in situ); (embryonic cycle 5, RNA in situ); 10 more
- AIMP3: (embryonic cycle 8, RNA in situ); (embryonic stage 6, RNA in situ); 10 more
- CG17734: (embryonic cycle 3, RNA in situ); (embryonic stage 16, RNA in situ) PMID:23841016; 13 more
- tou: (embryonic stage 9, RNA in situ); (embryonic cycle 7, RNA in situ); 20 more
- CG7218: (embryonic stage 14, RNA in situ); (embryonic cycle 5, RNA in situ); 20 more
- Rca1: (embryonic stage 3, RNA in situ); (embryonic stage 9, RNA in situ); 14 more
- gammaTub23C: (embryonic stage 6, RNA in situ); (embryonic stage 9, RNA in situ); 16 more
- Brd7-9: (embryonic stage 8, RNA in situ); (embryonic cycle 3, RNA in situ); 16 more
- Sptz: (embryonic cycle 3, RNA in situ); (embryonic stage 2, RNA in situ); 7 more
- Bub3: (embryonic stage 4, RNA in situ); (embryonic stage 1, RNA in situ); 16 more
- Taf6: (embryonic cycle 3, RNA in situ); (embryonic stage 16, RNA in situ); 20 more
- Iswi: (embryonic stage 8, RNA in situ) PMID:7908117; (embryonic stage 11, RNA in situ); 65 more
- TBC1d7 (TBC1 domain family member 7): (embryonic stage 5, RNA in situ); (embryonic cycle 6, RNA in situ); 10 more
- Rcd-1r: (embryonic stage 4, RNA in situ); (embryonic cycle 3, RNA in situ); 10 more
- Ndg: (embryonic stage 16, northern) PMID:30567930; (dorsal closure stage, northern) PMID:30567930; 7 more
- CG14102: (embryonic stage 5, RNA in situ); (embryonic stage 4, RNA in situ); 10 more
- MICU1: (embryonic stage 10, RNA in situ); (embryonic stage 6, RNA in situ); 20 more
- CG31715: (embryonic stage 6, RNA in situ); (embryonic cycle 3, RNA in situ); 14 more
- CG4390: (embryonic cycle 3, RNA in situ); (embryonic stage 2, RNA in situ); 12 more
- Rga: (embryonic stage 8, RNA in situ); (embryonic stage 10, RNA in situ); 20 more
- CG5704: (embryonic cycle 7, RNA in situ); (embryonic stage 3, RNA in situ); 10 more
- RpL10: (embryonic stage 13, RNA in situ); (embryonic stage 9, RNA in situ); 20 more
- CG6005: (embryonic stage 5, RNA in situ); (embryonic cycle 8, RNA in situ); 14 more
- hts (hu li tai shao): (late extended germ band stage, immunohistochemistry) PMID:8913030; (embryonic stage 5, immunohistochemistry) PMID:8913030; 31 more
- ptc: (embryonic stage 14, in situ reporter) PMID:11290719; (embryonic stage 13, in situ reporter) PMID:11290719; 11 more
- CG8646: (embryonic cycle 6, RNA in situ); (embryonic stage 1, RNA in situ); 7 more
- CG5986: (embryonic cycle 6, RNA in situ); (embryonic stage 5, RNA in situ); 16 more
- Faf2: (embryonic stage 1, RNA in situ); (embryonic stage 2, RNA in situ); 16 more
- CG3008: (embryonic stage 15, RNA in situ); (embryonic stage 8, RNA in situ); 20 more
- KdelR: (embryonic cycle 5, RNA in situ); (embryonic stage 5, in situ reporter) PMID:24204897; 40 more
- lncRNA:CR43314 (long non-coding RNA::CR43314): (embryonic stage 5, RNA in situ) PMID:30393032
- hook: (embryonic stage 8, RNA in situ); (embryonic stage 15, RNA in situ); 21 more
- babos: (embryonic stage 3, RNA in situ); (embryonic stage 5, RNA in situ); 12 more
- GNBP2: (embryonic cycle 8, RNA in situ); (embryonic cycle 4, RNA in situ); 7 more
- Gad1: (prepupal stage P1, in situ reporter) PMID:14645123; (prepupal stage P2, in situ reporter) PMID:14645123; 2 more
- Rbpn-5: (embryonic stage 12, RNA in situ); (embryonic stage 1, RNA in situ); 15 more
- CalpB (Calpain-B): (embryonic stage 1, RNA in situ); (embryonic cycle 5, RNA in situ); 10 more
- cdm: (embryonic stage 2, RNA in situ); (embryonic stage 3, RNA in situ); 20 more
- Klp3A: (embryonic cycle 4, RNA in situ); (embryonic stage 8, RNA in situ); 16 more
- Phb1: (embryonic stage 1, RNA in situ); (embryonic cycle 6, RNA in situ); 11 more
- CG9630: (embryonic cycle 6, RNA in situ); (embryonic stage 3, RNA in situ); 7 more
- anon-84Bd: (blastoderm stage, RNA in situ) PMID:16453653
- CG11562: (embryonic cycle 5, RNA in situ); (embryonic cycle 4, RNA in situ); 14 more
- lncRNA:CR43617: (embryonic stage 5, RNA in situ) PMID:30393032
- Cph: (embryonic stage 1, RNA in situ); (embryonic stage 2, RNA in situ); 10 more
- Abd-B: (embryonic stage 15, northern) PMID:2575066; (embryonic stage 10, northern) PMID:2575066; 16 more
- B4: (embryonic stage, RNA in situ) PMID:9428413
- Slmap: (embryonic stage 16, RNA in situ); (embryonic cycle 5, RNA in situ); 20 more
- eIF4G1: (embryonic stage 5, RNA in situ); (embryonic stage 10, RNA in situ); 16 more
- GXIVsPLA2: (embryonic cycle 8, RNA in situ); (embryonic stage 2, RNA in situ); 7 more
- Dis3l2: (embryonic cycle 3, RNA in situ); (embryonic stage 11, RNA in situ); 16 more
- moi: (embryonic cycle 8, RNA in situ); (embryonic stage 9, RNA in situ); 20 more
- CG3764: (embryonic cycle 3, RNA in situ); (embryonic cycle 6, RNA in situ); 7 more
- sordd1: (embryonic stage 5, RNA in situ); (embryonic cycle 3, RNA in situ); 20 more
- RNF220: (embryonic stage 13, RNA in situ); (embryonic stage 14, RNA in situ); 20 more
- Fur1: (embryonic stage 6, RNA in situ); (embryonic stage 4, RNA in situ); 1 more
- RagC-D: (embryonic stage 10, RNA in situ); (embryonic stage 13, RNA in situ); 15 more
- CCT3: (embryonic stage 7, RNA in situ); (embryonic stage 1, RNA in situ); 14 more
- CG30047 (uncharacterized protein): (embryonic stage 1, RNA in situ); (embryonic cycle 6, RNA in situ); 7 more
- mxc: (embryonic cycle 3, RNA in situ); (embryonic stage 8, RNA in situ); 14 more
- Vps37B: (embryonic cycle 3, RNA in situ); (embryonic cycle 5, RNA in situ); 12 more
- Pig1: (larval stage, northern) PMID:3118208
- CG13605 (uncharacterized protein): (embryonic stage 16, RNA in situ); (embryonic cycle 5, RNA in situ); 20 more
- CG1360: (embryonic cycle 5, RNA in situ); (embryonic cycle 8, RNA in situ); 7 more
- CG7544: (embryonic cycle 4, RNA in situ); (embryonic cycle 5, RNA in situ); 7 more
- CG3198: (embryonic cycle 4, RNA in situ); (embryonic stage 16, RNA in situ); 20 more
- S6KL: (embryonic cycle 5, RNA in situ); (embryonic cycle 4, RNA in situ); 10 more
- CG12091: (embryonic cycle 4, RNA in situ); (embryonic stage 7, RNA in situ); 20 more
- Rtel1: (embryonic cycle 3, RNA in situ); (embryonic stage 3, RNA in situ); 16 more
- CG1371: (embryonic stage 8, RNA in situ); (embryonic cycle 3, RNA in situ); 20 more
- CTCF: (embryonic stage 11, RNA in situ); (embryonic stage 1, RNA in situ); 9 more
- Ibf1 (Insulator binding factor 1): (embryonic stage 10, RNA in situ); (embryonic stage 5, RNA in situ); 16 more
- PrBP: (embryonic cycle 5, RNA in situ); (embryonic stage 1, RNA in situ); 11 more
- Grip75: (embryonic stage 3, RNA in situ); (embryonic cycle 4, RNA in situ); 16 more
- CG4328: (embryonic stage 9, RNA in situ); (embryonic stage 5, RNA in situ); 14 more
- CG2889: (embryonic cycle 7, RNA in situ); (embryonic stage 13, RNA in situ); 20 more
- Mpp6: (embryonic stage 9, RNA in situ); (embryonic stage 7, RNA in situ); 20 more
- SK: (embryonic cycle 5, RNA in situ); (embryonic stage 7, RNA in situ); 20 more
